# negative regulation of binding (GO:0051100)

Organism: Homo sapiens
Source: miEAA, GO Annotations indirect mature

microRNAs (1):
- hsa-miR-26b-5p
